# Peptide chain elongation

Organism: Homo sapiens
Source: miEAA, miRPathDB Reactome mature

microRNAs (33):
- hsa-let-7a-5p
- hsa-miR-100-5p
- hsa-miR-1180-3p
- hsa-miR-1250-5p
- hsa-miR-125b-5p
- hsa-miR-1260b
- hsa-miR-1296-5p
- hsa-miR-16-5p
- hsa-miR-186-5p
- hsa-miR-18a-3p
- hsa-miR-193b-3p
- hsa-miR-22-3p
- hsa-miR-31-5p
- hsa-miR-323b-5p
- hsa-miR-324-3p
- hsa-miR-331-3p
- hsa-miR-410-5p
- hsa-miR-423-3p
- hsa-miR-4433a-5p
- hsa-miR-4464
- hsa-miR-4477a
- hsa-miR-4748
- hsa-miR-484
- hsa-miR-494-5p
- hsa-miR-615-3p
- hsa-miR-652-3p
- hsa-miR-6717-5p
- hsa-miR-6828-3p
- hsa-miR-744-5p
- hsa-miR-766-3p
- hsa-miR-877-5p
- hsa-miR-92a-3p
- hsa-miR-99a-5p
